Transcription factor: Foxo1 (forkhead box O1)
Organism: Mus musculus
Source: TFLink, small- and large-scale evidence (part 1 of 2)

Targets (6886):
1110004F10Rik, 1700010I14Rik, 1700020L13Rik, 1700056E22Rik, 1700064H15Rik, 1810010H24Rik, 1810024B03Rik, 1810062G17Rik, 2010109A12Rik, 2010315B03Rik, 2210016L21Rik, 2310002L09Rik, 2310022A10Rik, 2310033P09Rik, 2310057M21Rik, 2310061I04Rik, 2610021A01Rik, 3110001I22Rik, 3110070M22Rik, 4833439L19Rik, 4930404H24Rik, 4930519G04Rik, 4930519P11Rik, 4930524J08Rik, 4930553M12Rik,
4933406P04Rik, 4933407L21Rik, 4933415A04Rik, 4933424G06Rik, 6330409D20Rik, 6430548M08Rik, 6430550D23Rik, 9430015G10Rik, 9530068E07Rik, A1bg, A1cf, A430033K04Rik, A4galt, A730061H03Rik, A730071L15Rik, A830005F24Rik, A930033H14Rik, AA474408, Aaas, Aacs, Aadac, Aadacl2fm1, Aagab, Aak1, Aamdc,
Aamp, Aars1, Aasdh, Aasdhppt, Aatf, Abca1, Abca16, Abca17, Abca3, Abca4, Abca6, Abca9, Abcb4, Abcb9, Abcc1, Abcc10, Abcc2, Abcc5, Abcd1, Abce1, Abcf1, Abcf2, Abcf3, Abcg1, Abcg2,
Abcg5, Abcg8, Abhd10, Abhd11, Abhd13, Abhd14a, Abhd14b, Abhd15, Abhd17a, Abhd17c, Abhd18, Abhd4, Abhd5, Abhd6, Abi1, Abi2, Abi3, Abitram, Abl1, Abl2, Ablim1, Ablim2, Abr, Abraxas1, Abt1,
Abtb1, Acaa1a, Acaa2, Acaca, Acacb, Acad10, Acad11, Acad8, Acad9, Acadsb, Acap2, Acap3, Acat1, Acat2, Acbd3, Acbd4, Acbd5, Acbd6, Acer2, Acer3, Ache, Acly, Acmsd, Acnat2, Aco1,
Acot1, Acot12, Acot13, Acot8, Acox2, Acp1, Acp2, Acp5, Acp6, Acsf2, Acsl4, Acsm2, Acss2, Actb, Actg1, Actl6a, Actn4, Actr10, Actr1a, Actr1b, Actr3, Actr5, Actr6, Acvr1b, Adam10,
Adam17, Adam9, Adamts17, Adamts18, Adamts6, Adamts9, Adar, Adarb1, Adat2, Adat3, Adck1, Adcy10, Adcy2, Adcy9, Add1, Add3, Adgrb1, Adgre5, Adgrf3, Adgrg2, Adgrl1, Adgrl2, Adgrl3, Adgrv1, Adh5,
Adh7, Adipoq, Adipor1, Adipor2, Adk, Adnp, Ado, Adpgk, Adprh, Adprm, Adprs, Adrb2, Adrm1, Adsl, Adss2, Aebp2, Afap1, Aff1, Aff4, Afg1l, Afg2a, Afg3l1, Afg3l2, Afmid, Aftph,
Agap1, Agap3, Agbl3, Agbl5, Agfg1, Aggf1, Agk, Agl, Agmo, Ago1, Ago2, Ago3, Agpat3, Agpat4, Agpat5, Agrn, Agtpbp1, Ahctf1, Ahcyl1, Ahcyl2, Ahdc1, Ahi1, Ahnak, Ahsa1, Ahsa2,
Ahsg, AI854703, Aida, Aifm1, Aig1, Aimp1, Ak6, Ak9, Akap10, Akap11, Akap13, Akap8, Akap9, Akip1, Akirin1, Akirin2, Akr1b1, Akr1b10, Akr1b7, Akr1c14, Akr1d1, Akr7a5, Akt1, Akt1s1, Akt2,
Akt3, Alad, Alas1, Albfm1, Aldh16a1, Aldh3a2, Aldh5a1, Aldh6a1, Aldh7a1, Alg11, Alg12, Alg14, Alg3, Alg5, Alg9, Alkbh2, Alkbh4, Alkbh5, Alkbh7, Alkbh8, Alpl, Als2cl, Alyref2, Amacr, Ambra1,
Amdhd1, Amdhd2, Amer2, Amfr, Ammecr1l, Amn1, Amotl1, Amotl2, Ampd2, Amy1, Amz1, Amz2, Anapc10, Anapc13, Anapc15, Anapc16, Anapc2, Anapc4, Anapc5, Angel1, Angel2, Angpt2, Angptl8, Ank1, Ank3,
Ankdd1b, Ankhd1, Ankib1, Ankle2, Ankmy1, Ankra2, Ankrd10, Ankrd12, Ankrd13a, Ankrd13c, Ankrd16, Ankrd17, Ankrd23, Ankrd24, Ankrd26, Ankrd27, Ankrd28, Ankrd29, Ankrd37, Ankrd40, Ankrd44, Ankrd46, Ankrd52, Ankrd55, Ankrd60,
Anks3, Ankzf1, Anln, Ano10, Anp32a, Anp32e, Anxa11, Anxa5, Ap1ar, Ap1g1, Ap1g2, Ap1s2, Ap2a2, Ap2m1, Ap2s1, Ap3b1, Ap3d1, Ap3m1, Ap3m2, Ap3s1, Ap3s2, Ap4e1, Ap4m1, Ap5m1, Ap5s1,
Apaf1, Apba3, Apbb1ip, Apbb3, Apex1, Aph1a, Aph1b, Api5, Aplf, Apmap, Apoa2, Apoa5, Apobec1, Apoc3, Apoh, Appl1, Appl2, Aprt, Aptx, Aqp12, Aqp9, Arap1, Arap2, Arb2a, Arc,
Arel1, Arf1, Arf4, Arf6, Arfgap1, Arfgap2, Arfgef1, Arfip1, Arfip2, Arg1, Arhgap1, Arhgap11a, Arhgap12, Arhgap15, Arhgap18, Arhgap20, Arhgap21, Arhgap24, Arhgap26, Arhgap27, Arhgap31, Arhgap33, Arhgap35, Arhgap39, Arhgap42,
Arhgap44, Arhgap45, Arhgdia, Arhgdib, Arhgef1, Arhgef10, Arhgef17, Arhgef3, Arhgef40, Arhgef6, Arhgef7, Arid1a, Arid1b, Arid2, Arid4a, Arid4b, Arid5b, Arih1, Arih2, Ark2n, Arl10, Arl13b, Arl14ep, Arl15, Arl16,
Arl2, Arl2bp, Arl3, Arl4a, Arl5b, Arl6, Arl6ip4, Arl6ip5, Arl6ip6, Arl8b, Armc1, Armc6, Armc7, Armc9, Armcx4, Armh3, Arnt, Arpc1a, Arpc2, Arpc3, Arpc4, Arpp19, Arrb1, Arrb2, Arrdc1,
Arrdc2, Arrdc3, Arrdc4, Arsb, Arsg, Arsj, Arsk, Art2b, Art3, Art4, Arv1, As3mt, Asap1, Asb1, Asb13, Asb15, Asb3, Asb8, Ascc1, Ascc2, Ascc3, Ascl4, Asf1a, Asf1b, Asgr1,
Ash1l, Asic1, Asl, Asph, Aspm, Aspscr1, Ass1, Asxl1, Asxl2, Atad1, Atad2, Atad2b, Atad3a, Atat1, Ate1, Atf1, Atf2, Atf5, Atf6, Atf7, Atf7ip, Atg10, Atg101, Atg13, Atg16l1,
Atg16l2, Atg2a, Atg2b, Atg4a, Atg4b, Atg4c, Atg4d, Atg5, Atg7, Atg9a, Atl1, Atl2, Atl3, Atm, Atn1, Atosa, Atosb, Atp11a, Atp11b, Atp11c, Atp13a1, Atp13a2, Atp13a3, Atp1b1, Atp1b3,
Atp2a2, Atp2b1, Atp2b4, Atp2c1, Atp5f1a, Atp5f1b, Atp5f1c, Atp5f1d, Atp5f1e, Atp5mc1, Atp5mc2, Atp5mj, Atp5mk, Atp5pb, Atp5pf, Atp5po, Atp6v0a1, Atp6v0b, Atp6v0d1, Atp6v0e, Atp6v1a, Atp6v1d, Atp6v1f, Atp6v1h, Atp7b,
Atp8a1, Atp8b2, Atp8b4, Atp9b, Atpaf2, Atpsckmt, Atraid, Atrn, Atxn2, Atxn2l, Atxn3, Atxn7, Atxn7l1, Atxn7l2, Atxn7l3, Auh, Aup1, Aurka, Aurkaip1, Auts2, Avl9, Avpi1, AW146154, AW551984, AW554918,
Awat1, Axdnd1, Axin1, Axin2, Azi2, Azin1, B2m, B3galnt2, B3galt6, B3glct, B3gnt9, B4galnt1, B4galt1, B4galt5, B9d1, B9d2, Babam1, Bace1, Bach2, Bad, Bag1, Bag5, Bag6, Bahcc1, Baiap2,
Bambi, Banp, Bap1, Bard1, Batf, Batf2, Bax, Baz1b, Baz2b, Bbc3, Bbof1, Bbox1, Bbs9, Bbx, BC016579, BC024978, BC049762, BC106179, Bcap29, Bcap31, Bcas2, Bcas3, Bckdha, Bckdk, Bcl10,
Bcl11a, Bcl2l1, Bcl2l11, Bcl2l12, Bcl2l13, Bcl3, Bcl6, Bcl7a, Bcl7b, Bcl7c, Bcl9, Bclaf1, Bclaf3, Bcor, Bcorl1, Bcs1l, Bdh2, Becn1, Bend4, Bend6, Bet1, Bet1l, Bfar, Bglap2, Bhlhb9,
Bhlhe40, Bhmt, Bicd2, Bicdl1, Bin2, Bin3, Birc2, Birc3, Birc5, Birc6, Blmh, Bloc1s3, Bloc1s4, Bloc1s6, Bltp1, Bmal1, Bmf, Bmi1, Bms1, Bnc2, Bnip1, Bnip2, Bnip3, Bnip3l, Bod1,
Bod1l, Bok, Bola1, Bola2, Bola3, Boll, Bop1, Bora, Borcs5, Borcs6, Borcs8, Bpnt1, Bptf, Braf, Brap, Brat1, Brca1, Brca2, Brd10, Brd2, Brd3, Brd4, Brd7, Brdt, Brf2,
Bri3, Brix1, Brk1, Brme1, Brms1, Brms1l, Brox, Brpf1, Brpf3, Brwd3, Bsdc1, Bsg, Bst2, Btbd10, Btbd6, Btbd7, Btbd8, Btc, Btd, Btf3, Btf3l4, Btg1, Btg2, Btg3, Btrc,
Bub1, Bub1b, Bub3, Bud13, Bysl, Bzw1, C1galt1, C1qbp, C1ql1, C1rl, C2cd2l, C2cd3, C2cd5, C3, C4b, C6, C8g, C9, Ca11, Ca14, Ca5a, Ca7, Ca8, Caap1, Cab39,
Cabin1, Cables2, Cacfd1, Cacna1e, Cacnb3, Cactin, Cacul1, Cacybp, Cage1, Calcoco1, Calcrl, Cald1, Calm1, Calm2, Calm3, Calr, Calr3, Calr4, Calu, Caly, Camk1, Camk1d, Camk2d, Camk2n1, Camkmt,
Caml, Camsap1, Camsap2, Camta1, Cand1, Cant1, Canx, Capn10, Capn15, Capn2, Capn3, Capns1, Caprin1, Caprin2, Capza2, Card14, Card19, Card6, Carf, Carinh, Carm1, Carmil1, Carnmt1, Cars1, Casc3,
Casd1, Caskin2, Casp2, Casp3, Casp6, Casp7, Casp8, Casp8ap2, Cast, Castor2, Cat, Catsper2, Catspere2, Cav2, Cavin3, Cbarp, Cbfb, Cbl, Cblc, Cbll1, Cbln3, Cbr4, Cbs, Cbx1, Cbx2,
Cbx4, Cbx5, Cbx7, Cbx8, Cby1, Cc2d1a, Cc2d1b, Ccdc107, Ccdc117, Ccdc122, Ccdc126, Ccdc127, Ccdc13, Ccdc134, Ccdc14, Ccdc146, Ccdc15, Ccdc150, Ccdc162, Ccdc163, Ccdc167, Ccdc171, Ccdc18, Ccdc186, Ccdc191,
Ccdc22, Ccdc25, Ccdc28a, Ccdc30, Ccdc38, Ccdc43, Ccdc47, Ccdc50, Ccdc51, Ccdc59, Ccdc6, Ccdc62, Ccdc63, Ccdc66, Ccdc73, Ccdc77, Ccdc85c, Ccdc87, Ccdc88c, Ccdc9, Ccdc92, Ccdc93, Ccl2, Ccl20, Ccl5,
Ccm2, Ccna2, Ccnc, Ccnd1, Ccnd2, Ccnd3, Ccndbp1, Ccne1, Ccne2, Ccnf, Ccng2, Ccni, Ccnk, Ccnl1, Ccnl2, Ccno, Ccnt1, Ccnt2, Ccny, Ccp110, Ccpg1, Ccr2, Ccr7, Ccr9, Ccs,
Ccsap, Ccser2, Cct3, Cct4, Cct5, Cct8, Ccz1, Cd164, Cd1d1, Cd2, Cd274, Cd302, Cd3e, Cd3g, Cd46, Cd47, Cd5, Cd53, Cd55, Cd59a, Cd69, Cd7, Cd82, Cd83, Cd86,
Cd8a, Cd8b1, Cd96, Cd99l2, Cdadc1, Cdan1, Cdc123, Cdc14a, Cdc16, Cdc25a, Cdc25c, Cdc26, Cdc27, Cdc34, Cdc37l1, Cdc40, Cdc42, Cdc42bpa, Cdc42bpg, Cdc42ep3, Cdc42ep4, Cdc42se1, Cdc45, Cdc50a, Cdc5l,
Cdc6, Cdc73, Cdca2, Cdca3, Cdca4, Cdca5, Cdca7, Cdca7l, Cdh23, Cdip1, Cdipt, Cdiptos, Cdk1, Cdk10, Cdk11b, Cdk12, Cdk13, Cdk15, Cdk16, Cdk17, Cdk19, Cdk20, Cdk2ap2, Cdk4, Cdk5,
Cdk5r1, Cdk5rap1, Cdk5rap2, Cdk5rap3, Cdk6, Cdk7, Cdk8, Cdk9, Cdkl3, Cdkl4, Cdkn1a, Cdkn1b, Cdkn2aip, Cdkn2c, Cdkn2d, Cdnf, Cdpf1, Cds2, Cdt1, Cdv3, Cdyl, Cdyl2, Cebpb, Cebpg, Cebpz,
Cebpzos, Celf1, Celf2, Celf5, Celsr2, Celsr3, Cemip2, Cenpa, Cenpc1, Cenpf, Cenpi, Cenpk, Cenpl, Cenpo, Cenpq, Cenpt, Cenpu, Cenpx, Cep104, Cep112, Cep120, Cep126, Cep128, Cep135, Cep152,
Cep162, Cep170, Cep19, Cep192, Cep290, Cep295, Cep350, Cep57l1, Cep63, Cep70, Cep72, Cep78, Cep85, Cep95, Cep97, Cept1, Cers2, Cers4, Cers6, Cert1, Ces1e, Ces1f, Ces2b, Cetn2, Cetn3,
Cfap119, Cfap126, Cfap184, Cfap20, Cfap251, Cfap298, Cfap300, Cfap46, Cfap52, Cfap54, Cfap57, Cfap61, Cfap74, Cfap77, Cfap97, Cfdp1, Cfh, Cfhr1, Cfhr2, Cfhr4, Cflar, Cgrrf1, Chac2, Champ1, Chchd1,
Chchd10, Chchd3, Chchd4, Chchd5, Chchd6, Chchd7, Chd1, Chd1l, Chd2, Chd4, Chd5, Chd6, Chd8, Chek2, Cherp, Chfr, Chic2, Chid1, Chil5, Chka, Chkb, Chmp1a, Chmp1b2, Chmp2a, Chmp2b,
Chmp3, Chmp4b, Chmp6, Chmp7, Chordc1, Chp1, Chrac1, Chrna2, Chrna4, Chst10, Chst11, Chst12, Chst15, Chtf8, Chtop, Chuk, Ciao1, Ciao2a, Ciao2b, Ciao3, Ciapin1, Cib1, Cic, Cilk1, Cimap3,
Cipc, Cirbp, Cirsr, Cisd1, Cisd2, Cisd3, Cish, Cited2, Ciz1, Cks2, Clasp1, Clasp2, Clcn2, Clcn3, Clcn7, Cldn34c1, Cldnd1, Clec14a, Clec16a, Clec2d, Clhc1, Clic4, Clic5, Clint1, Clk4,
Cln5, Cln8, Clock, Clp1, Clpb, Clpp, Clptm1, Clptm1l, Clpx, Cltc, Clu, Cmah, Cmas, Cmc1, Cmklr1, Cmpk1, Cmpk2, Cmss1, Cmtm7, Cmtr1, Cmtr2, Cnbp, Cnih1, Cnih3, Cnih4,
Cnksr3, Cnnm2, Cnnm3, Cnot1, Cnot10, Cnot11, Cnot12, Cnot2, Cnot3, Cnot4, Cnot6, Cnot6l, Cnot7, Cnot8, Cnot9, Cnp, Cnppd1, Cnpy3, Cnr2, Cnrip1, Cnst, Cntd1, Cntrl, Coa3, Coa4,
Coa5, Coa6, Coa7, Coa8, Cobll1, Cog2, Cog3, Cog5, Cog6, Cog8, Coil, Col18a1, Col20a1, Col2a1, Col6a4, Colgalt1, Colq, Commd1, Commd1b, Commd2, Commd5, Commd8, Commd9, Comtd1, Cop1,
Copa, Copb1, Cope, Copg1, Copg2, Cops2, Cops3, Cops4, Cops5, Cops6, Cops7b, Cops8, Coq10b, Coq2, Coq4, Coq8a, Coq9, Coro1b, Coro1c, Cox15, Cox16, Cox17, Cox18, Cox19, Cox20,
Cox4i1, Cox5b, Cox5b-ps, Cox6a1, Cox7a2, Cox7c, Cp, Cpap, Cpeb2, Cpeb3, Cplane1, Cpn1, Cpox, Cps1, Cpsf1, Cpsf3, Cpsf4, Cpsf4l, Cpsf6, Cpsf7, Cptp, Cr1l, Cracr2a, Cracr2b, Cramp1,
Crat, Crbn, Crcp, Creb1, Creb3, Creb3l4, Crebl2, Crebrf, Crebzf, Creld1, Creld2, Crem, Crhr2, Crim1, Cript, Crk, Crkl, Crlf2, Crlf3, Crnkl1, Crocc, Crtam, Crtc1, Crtc2, Crxos,
Cry1, Crybg2, Cryz, Cryzl1, Csde1, Cse1l, Csf1, Csk, Csnk1a1, Csnk1d, Csnk1g2, Csnk2a1, Csnk2a2, Csnk2b, Cspg5, Cspp1, Csrnp2, Csrp1, Csrp3, Cst7, Cstf2, Cstf2t, Cstf3, Ctbp1, Ctbs,
Ctc1, Ctcf, Ctdp1, Ctdsp1, Ctdsp2, Ctif, Ctla4, Ctnna1, Ctnna3, Ctnnb1, Ctns, Ctps1, Ctr9, Ctsa, Ctsc, Ctse, Cttnbp2nl, Ctu1, Ctu2, Cuedc1, Cul3, Cul4a, Cul4b, Cul5, Cul9,
Cuta, Cux1, Cwc22, Cwc27, Cwf19l2, Cxcl10, Cxcr4, Cxcr5, Cxxc1, Cyb561, Cyb561d1, Cyb561d2, Cyb5a, Cyb5b, Cyb5d1, Cyb5rl, Cybc1, Cyc1, Cyfip2, Cyhr1, Cyld, Cyp1b1, Cyp2a12, Cyp2a22, Cyp2c29,
Cyp2c37, Cyp2c39, Cyp2c50, Cyp2c54, Cyp2c67, Cyp2c70, Cyp2d10, Cyp2e1, Cyp2j5, Cyp39a1, Cyp3a13, Cyp46a1, Cyp4f13, Cyp51, Cyp7a1, Cyp8b1, Cyren, Cyrib, Cystm1, Cyth1, Cyth2, Cyth3, Cytip, D130043K22Rik, D16Ertd472e,
D2hgdh, D3Ertd751e, D5Ertd579e, D630039A03Rik, D8Ertd738e, D930048N14Rik, Dad1, Dag1, Daglb, Dap, Dap3, Dapk1, Dapk3, Dapp1, Dars2, Dazap1, Dazap2, Dbf4, Dbil5, Dbn1, Dbnl, Dbp, Dcaf1, Dcaf10, Dcaf11,
Dcaf13, Dcaf17, Dcaf6, Dcaf8, Dcakd, Dclk2, Dclre1a, Dcp1a, Dcp2, Dcph1, Dcps, Dcst1, Dctn1, Dctn2, Dctn4, Dctn5, Dctn6, Dcun1d1, Dcun1d2, Dcun1d4, Dda1, Ddb2, Ddi2, Ddias, Ddit3,
Ddit4, Ddost, Ddx10, Ddx17, Ddx18, Ddx20, Ddx21, Ddx23, Ddx24, Ddx25, Ddx27, Ddx31, Ddx39b, Ddx3y, Ddx41, Ddx42, Ddx46, Ddx47, Ddx49, Ddx52, Ddx54, Ddx55, Ddx56, Ddx59, Deaf1,
Dedd, Dedd2, Defb8, Dek, Dennd10, Dennd11, Dennd1a, Dennd2b, Dennd4b, Dennd6b, Depdc1b, Depdc5, Depdc7, Depp1, Dera, Derl1, Derl2, Derl3, Derpc, Desi1, Desi2, Dffa, Dffb, Dgat1, Dgat2,
Dgka, Dgke, Dgkz, Dguok, Dhcr24, Dhcr7, Dhdds, Dhfr, Dhodh, Dhrs1, Dhrs13, Dhrs7, Dhrs7b, Dhx16, Dhx30, Dhx32, Dhx33, Dhx34, Dhx35, Dhx37, Dhx38, Dhx40, Dhx8, Diaph1, Dido1,
Dimt1, Dip2a, Dip2b, Dipk1a, Dipk2a, Dis3, Dis3l, Dkc1, Dlat, Dld, Dlg2, Dlg3, Dlgap4, Dlgap5, Dlst, Dlx4, Dmac1, Dmac2, Dmap1, Dmgdh, Dmxl1, Dnaaf1, Dnaaf10, Dnaaf4, Dnaaf5,
Dnah17, Dnai1, Dnai2, Dnai3, Dnai4, Dnai7, Dnaja2, Dnaja3, Dnaja4, Dnajb1, Dnajb2, Dnajb4, Dnajb5, Dnajb6, Dnajb9, Dnajc1, Dnajc11, Dnajc14, Dnajc16, Dnajc17, Dnajc18, Dnajc24, Dnajc25, Dnajc28, Dnajc3,
Dnajc5, Dnajc6, Dnajc8, Dnal1, Dnal4, Dnase1, Dnase1l1, Dnase2a, Dnase2b, Dnlz, Dnm1, Dnm1l, Dnm2, Dnmt1, Dnpep, Dnttip1, Dnttip2, Dock10, Dock11, Dock2, Dock3, Dock4, Dock5, Dock9, Dohh,
Donson, Dop1a, Dop1b, Dot1l, Dpf2, Dpf3, Dph3, Dph5, Dph6, Dpm2, Dpm3, Dpp3, Dpp8, Dpp9, Dpy19l1, Dpy19l3, Dpy19l4, Dpy30, Dpysl2, Dr1, Dram1, Dram2, Drap1, Drc8, Drg2,
Drgx, Dsc2, Dscaml1, Dsn1, Dst, Dstn, Dstyk, Dtd1, Dtl, Dtnb, Dtwd1, Dtwd2, Dtx2, Dtymk, Dus1l, Dus2, Dus4l, Dusp1, Dusp10, Dusp14, Dusp16, Dusp2, Dusp23, Dusp4, Dusp5,
Dusp6, Dusp7, Dut, Dvl1, Dvl3, Dxo, Dym, Dync1h1, Dync1i2, Dync1li1, Dync2h1, Dync2li1, Dynll1, Dynlrb2, Dynlt2b, Dyrk1b, Dyrk2, Dyrk3, E130116L18Rik, E2f1, E2f2, E2f3, E2f4, E2f6, E2f7,
E4f1, Eaf1, Eaf2, Eapp, Ears2, Ebag9, Ebf2, Ebna1bp2, Ebp, Ebpl, Ecd, Ece2, Ech1, Echdc1, Eci2, Ecpas, Ecsit, Ect2, Eda, Edem2, Edem3, Edn1, Edrf1, Eed, Eef1a1,
Eef1akmt1, Eef1akmt2, Eef1akmt3, Eef1akmt4, Eef1b2, Eef1d, Eef1g, Eef2k, Eeig1, Eeig2, Eepd1, Efcab7, Efemp2, Efl1, Efna1, Efnb1, Efnb2, Efr3a, Egln2, Egr1, Egr2, Egr3, Ehbp1l1, Ehd1, Ehd3,
Ehmt1, Eid1, Eid2b, Eif1, Eif1a, Eif1ax, Eif2a, Eif2ak1, Eif2ak3, Eif2ak4, Eif2b1, Eif2b2, Eif2b4, Eif2b5, Eif2d, Eif2s1, Eif2s2, Eif2s3x, Eif2s3y, Eif3a, Eif3c, Eif3d, Eif3e, Eif3h, Eif3j1,
Eif3k, Eif3m, Eif4a1, Eif4a2, Eif4a3, Eif4b, Eif4e, Eif4e2, Eif4ebp1, Eif4ebp2, Eif4enif1, Eif4g1, Eif4g2, Eif4g3, Eif4h, Eif5, Eif5a, Eif5a2, Eif5b, Eif6, Eipr1, Elac1, Elac2, Elavl1, Elf1,
Elf2, Elf4, Elf5, Elk3, Elk4, Ell, Elmo2, Elmod3, Eloa, Elob, Eloc, Elof1, Elovl1, Elovl5, Elovl6, Elp3, Elp6, Emb, Emc10, Emc3, Emc7, Emc8, Emc9, Emd, Eme2,
Emg1, Emilin1, Eml4, Eml6, Emp1, Emp2, Emsy, Enc1, Endog, Endov, Enkd1, Enkur, Eno3, Enoph1, Enox2, Enpep, Entpd5, Entpd6, Eny2, Ep300, Ep400, Epb41, Epb41l2, Epb41l4b, Epb42,
Epc1, Ephx2, Epm2a, Epn1, Epo, Eprs1, Eps15, Eps15l1, Eps8, Erap1, Ercc1, Ercc2, Ercc3, Ercc4, Ercc5, Ercc6, Ercc6l, Erg28, Ergic1, Ergic3, Eri1, Eri3, Erlec1, Erlin1, Erlin2,
Ermp1, Ern1, Ero1a, Ero1b, Erp29, Erp44, Errfi1, Esam, Esco1, Esd, Espl1, Espn, Esrra, Esyt1, Esyt2, Etaa1, Etf1, Etfdh, Etfrf1, Etnk1, Etnppl, Ets1, Etv3, Etv5, Etv6,
Eva1b, Eva1c, Evi2b, Exd1, Exo1, Exo5, Exoc1, Exoc2, Exoc3, Exoc4, Exoc5, Exoc6b, Exoc7, Exoc8, Exog, Exosc1, Exosc3, Exosc4, Exosc5, Exosc7, Exosc8, Ext2, Ezh1, Ezh2, F10,
F11, F13b, F2, F7, F8a, Fa2h, Faah, Faap20, Fadd, Fads1, Faf1, Faf2, Fahd1, Faim, Fam107a, Fam107b, Fam114a2, Fam117b, Fam120c, Fam133b, Fam13a, Fam149b, Fam151b, Fam162a, Fam168a,
Fam168b, Fam169b, Fam174a, Fam174c, Fam185a, Fam193a, Fam193b, Fam20b, Fam216a, Fam219a, Fam219b, Fam220a, Fam221a, Fam222a, Fam222b, Fam227a, Fam227b, Fam229b, Fam234a, Fam234b, Fam240a, Fam241a, Fam3a, Fam3b, Fam3c,
Fam50a, Fam53a, Fam53b, Fam53c, Fam76a, Fam78a, Fam89b, Fam8a1, Fam91a1, Fam98a, Fan1, Fanca, Fancc, Fancd2, Fancf, Fancg, Fancl, Fancm, Far1, Farp2, Fars2, Fas, Fasl, Fasn, Fastk,
Fastkd1, Fastkd3, Fastkd5, Fau, Fbf1, Fbh1, Fbl, Fbrsl1, Fbxl12, Fbxl17, Fbxl19, Fbxl2, Fbxl20, Fbxl3, Fbxl5, Fbxo11, Fbxo21, Fbxo22, Fbxo24, Fbxo25, Fbxo31, Fbxo32, Fbxo33, Fbxo34, Fbxo36,
Fbxo38, Fbxo4, Fbxo42, Fbxo45, Fbxo46, Fbxo48, Fbxo5, Fbxo6, Fbxo7, Fbxo9, Fbxw11, Fbxw2, Fbxw5, Fbxw7, Fbxw9, Fcf1, Fcho2, Fchsd1, Fchsd2, Fcmr, Fcna, Fcsk, Fdft1, Fdps, Fdx2,
Fdxacb1, Fem1a, Fem1b, Fem1c, Fen1, Fermt2, Fermt3, Ferry3, Fetub, Fezf1, Fga, Fgb, Fgf18, Fgf9, Fgfr1op2, Fgg, Fhip1b, Fhip2a, Fhit, Fhl2, Fhl4, Ficd, Fig4, Fignl1, Filip1,
Fip1l1, Fis1, Fitm2, Fiz1, Fkbp10, Fkbp15, Fkbp1a, Fkbp2, Fkbp3, Fkbp5, Fkbp7, Fkbp8, Flad1, Flcn, Fli1, Flii, Flt3, Flt3l, Flywch1, Fmc1, Fmnl1, Fmnl2, Fmnl3, Fmo1, Fmo2,
Fmo5, Fmr1, Fn3k, Fnbp1, Fnbp1l, Fnbp4, Fndc11, Fndc3a, Fntb, Focad, Fos, Fosb, Fosl2, Foxa2, Foxa3, Foxc2, Foxj3, Foxk1, Foxk2, Foxl1, Foxl2, Foxn2, Foxn3, Foxo1, Foxo3,
Foxo4, Foxo6, Foxp1, Foxp3, Foxp4, Foxq1, Foxred1, Foxred2, Fpgs, Fra10ac1, Frat1, Frat2, Frem1, Frg1, Frg2f1, Frmd8, Frs2, Frs3, Fryl, Fshb, Fstl3, Fth1, Ftl1, Fto, Ftsj1,
Ftsj3, Fubp1, Fuca1, Fuom, Furin, Fut8, Fuz, Fxr1, Fxr2, Fxyd5, Fxyd7, Fyb1, Fyco1, Fyn, Fyttd1, Fzd7, Fzr1, G2e3, G3bp1, G3bp2, G6pc1, Gab1, Gabarap, Gabarapl2, Gabpb1,
Gadd45a, Gadd45g, Gak, Gale, Galk2, Galns, Galnt2, Galt, Gan, Ganab, Gapdh, Gar1, Garin3, Garin5a, Garre1, Gars1, Gart, Gas1, Gas2, Gata3, Gatad1, Gatad2a, Gatb, Gatc, Gatd1,
Gatd3a, Gbf1, Gbp11, Gbp4, Gbp5, Gbp6, Gbp7, Gbp8, Gbp9, Gca, Gcc2, Gch1, Gck, Gclc, Gclm, Gcnt2, Gcnt4, Gdf9, Gdi1, Gdi2, Gdpd5, Gdpgp1, Gem, Gemin2, Gemin4,
Gemin7, Get1, Get4, Gfm2, Gfod1, Gfod2, Gfpt1, Gfus, Ggact, Ggct, Ggcx, Ggh, Ggnbp2, Ggps1, Ggt1, Ggt6, Ggt7, Ggta1, Ghitm, Gid4, Gid8, Gimap6, Gimap7, Gimap8, Gimap9,
Ginm1, Gins1, Gins3, Gins4, Git2, Gjc3, Glb1, Glcci1, Gle1, Glis2, Glis3, Glo1, Glrx2, Glrx3, Gls, Glud1, Glyctk, Glyr1, Gm10032, Gm10190, Gm10382, Gm10392, Gm10644, Gm10715, Gm10717,
Gm10718, Gm10719, Gm10720, Gm10722, Gm10762, Gm10941, Gm10961, Gm10964, Gm11168, Gm11175, Gm12258, Gm15446, Gm16253, Gm20390, Gm20422, Gm20449, Gm20458, Gm20503, Gm20517, Gm20695, Gm21738, Gm21974, Gm21985, Gm21992, Gm26920,
Gm26938, Gm27021, Gm28042, Gm28043, Gm28047, Gm28053, Gm28557, Gm28778, Gm29394, Gm29609, Gm2a, Gm3625, Gm37988, Gm42791, Gm43302, Gm43552, Gm43738, Gm44503, Gm5113, Gm527, Gm5447, Gm5464, Gm5617, Gm7008, Gm826,
Gm8369, Gm9776, Gm9903, Gm9949, Gmcl1, Gmds, Gmeb2, Gmfb, Gmfg, Gmnn, Gmppa, Gmpr2, Gmps, Gna11, Gna13, Gnai3, Gnas, Gnb1, Gnb1l, Gnb2, Gne, Gng2, Gng5, Gngt2, Gnl3,
Gnpnat1, Gnptab, Gns, Golga1, Golga2, Golga3, Golga5, Golga7, Golgb1, Golm2, Golph3l, Golt1b, Gopc, Gorasp2, Gosr1, Got1, Gpank1, Gpat4, Gpatch2l, Gpatch3, Gpatch8, Gpbp1l1, Gpc2, Gpcpd1, Gpd1l,
Gpi1, Gpkow, Gpld1, Gpn2, Gpn3, Gpnmb, Gpr108, Gpr132, Gpr137, Gpr137c, Gpr146, Gpr156, Gpr176, Gpr18, Gpr180, Gpr19, Gpr68, Gpsm2, Gpsm3, Gpt2, Gpx4, Gpx7, Gramd1a, Gramd2b, Gramd4,
Grap, Grb2, Grb7, Grcc10, Grhl1, Gria3, Grk2, Grk4, Grk6, Grn, Grsf1, Grxcr1, Gse1, Gsk3a, Gsk3b, Gskip, Gspt1, Gss, Gsta2, Gstcd, Gstk1, Gstm1, Gstm4, Gstm5, Gsto2,
Gstp3, Gstt2, Gstz1, Gtf2a1, Gtf2b, Gtf2e1, Gtf2e2, Gtf2f1, Gtf2f2, Gtf2h1, Gtf2h2, Gtf2h3, Gtf2h4, Gtf2h5, Gtf2i, Gtf3a, Gtf3c1, Gtf3c2, Gtf3c3, Gtf3c4, Gtf3c5, Gtf3c6, Gtpbp1, Gtpbp10, Gtpbp2,
Gtpbp3, Gtpbp6, Gtpbp8, Gtse1, Gucd1, Guf1, Guk1, Gxylt1, Gys2, Gzf1, H13, H1f1, H1f2, H1f3, H1f4, H2-Ab1, H2-Ob, H2-Q4, H2-T23, H2-T24, H2ac11, H2ac13, H2ac18, H2ac22, H2ac23,
H2ac25, H2ac4, H2ac6, H2ac7, H2ac8, H2az1, H2az2, H2bc14, H2bc18, H2bc21, H2bc27, H2bc4, H2bc7, H3-3a, H3c1, H3c2, H4c1, H60b, Haao, Hacd2, Hace1, Hacl1, Hacl2, Hadha, Hadhb,
Hagh, Hal, Hamp, Hap1, Harbi1, Has3, Haspin, Hat1, Haus1, Haus2, Haus6, Hax1, Hbp1, Hbq1b, Hbs1l, Hcar2, Hcfc1, Hcfc1r1, Hcfc2, Hcn3, Hdac10, Hdac5, Hdac7, Hdac8, Hddc2,
Hddc3, Hdgf, Hdgfl2, Hdhd2, Hdlbp, Heatr3, Heca, Hectd1, Hectd2, Hectd3, Hectd4, Heg1, Helb, Helz, Hemgn, Hemk1, Hepacam2, Herc2, Herc4, Herpud1, Herpud2, Hes1, Hes6, Hexa, Hexb,
Hexim1, Hexim2, Hey2, Hgd, Hgs, Hgsnat, Hibadh, Hibch, Hif1a, Hif1an, Higd2a, Hikeshi, Hinfp, Hint1, Hint3, Hip1, Hipk3, Hirip3, Hist1h2ap, Hivep1, Hivep2, Hivep3, Hjurp, Hmbox1, Hmg20a,
Hmga2, Hmgb1, Hmgb2, Hmgb3, Hmgcl, Hmgcr, Hmgcs2, Hmgn1, Hmgn2, Hmgn5, Hmgxb3, Hmgxb4, Hmox2, Hnrnpa0, Hnrnpa1, Hnrnpa2b1, Hnrnpa3, Hnrnpc, Hnrnpd, Hnrnpdl, Hnrnpf, Hnrnph1, Hnrnph3, Hnrnpk, Hnrnpl,
Hnrnpm, Hnrnpu, Hnrnpul1, Homer1, Hook2, Hook3, Hoxa7, Hoxc10, Hoxc11, Hoxc6, Hp, Hp1bp3, Hpcal1, Hpgds, Hpn, Hps1, Hps5, Hps6, Hpse, Hpx, Hrg, Hrob, Hs1bp3, Hs3st1, Hs6st1,
Hsbp1, Hscb, Hsd11b1, Hsd17b12, Hsd17b13, Hsd17b14, Hsd17b2, Hsdl1, Hsdl2, Hsf1, Hsp90aa1, Hsp90ab1, Hsp90b1, Hspa13, Hspa14, Hspa2, Hspa4, Hspa5, Hspa8, Hspa9, Hspb1, Hspb6, Hspbap1, Hspbp1, Hspd1,
Hspe1, Hsph1, Htatsf1, Htra2, Hvcn1, Hyal2, Hycc1, Hydin, Hyou1, Iah1, Iars2, Iba57, Ibtk, Ica1, Icam1, Icam2, Icam5, Ice2, Icmt, Icos, Icosl, Id1, Id3, Idh1, Idua,
Ier3ip1, Ier5, Iffo2, Ifi204, Ifi27, Ifi27l2a, Ifi35, Ifit1, Ifit1bl1, Ifit1bl2, Ifit2, Ifnar1, Ifngr2, Ifnlr1, Ifrd1, Ifrd2, Ift122, Ift140, Ift172, Ift20, Ift25, Ift46, Ift56, Ift70a1, Ift70a2,
Ift70b, Ift80, Iftap, Igbp1, Igf1, Igf1r, Igf2, Igfbp1, Igfbp4, Ighmbp2, Igkv1-88, Igkv15-103, Igsf3, Igsf8, Ikbip, Ikbkb, Ikbke, Ikbkg, Ikzf1, Ikzf2, Ikzf3, Ikzf4, Ikzf5, Il10ra, Il10rb,
Il11ra1, Il16, Il1rl2, Il20rb, Il21r, Il27ra, Il2rb, Il3ra, Il4i1, Il4ra, Il6ra, Il6st, Il7, Il7r, Ilf2, Ilf3, Ilk, Ilkap, Ilrun, Immp2l, Impact, Impdh1, Inafm1, Inca1, Incenp,
Ing1, Ing2, Ing3, Ing4, Ing5, Inhbc, Inhca, Ino80b, Ino80c, Ino80d, Ino80e, Inpp1, Inpp4a, Inpp4b, Inpp5a, Inpp5b, Inpp5e, Inpp5f, Inpp5k, Ins2, Insig2, Insr, Ints1, Ints10, Ints11,
Ints12, Ints13, Ints14, Ints2, Ints3, Ints4, Ints5, Ints6, Ints7, Ints8, Ints9, Invs, Ip6k1, Ip6k2, Ipcef1, Ipmk, Ipo13, Ipo4, Ipo7, Ippk, Iqcc, Iqce, Iqcg, Iqch, Iqgap1,
Iqgap2, Iqsec1, Irag1, Irak2, Irak3, Irak4, Ireb2, Irf1, Irf2, Irf2bp1, Irf2bp2, Irf2bpl, Irf3, Irf5, Irf9, Irgq, Irs2, Isca1, Iscu, Isg20, Isg20l2, Isl2, Isoc1, Ist1, Isy1,
Isyna1, Itch, Itga9, Itgal, Itgav, Itgb1bp1, Itgb3, Itgb3bp, Itgb4, Itgb7, Itgb8, Itih3, Itk, Itm2c, Itpa, Itpk1, Itpka, Itpkb, Itpkc, Itpr1, Itprid2, Itprip, Itsn1, Itsn2, Ivns1abp,
Izumo1, Izumo4, Jade1, Jade2, Jade3, Jak1, Jak2, Jakmip1, Jarid2, Jmjd1c, Jmjd6, Jmjd7, Jmjd8, Jmy, Josd1, Josd2, Jtb, Jun, Junb, Kansl1, Kansl2, Kansl3, Kars1, Kat14, Kat2a,
Kat5, Kat6a, Kat6b, Kat7, Kat8, Katna1, Katnal1, Katnb1, Katnbl1, Katnip, Kazald1, Kbtbd11, Kbtbd2, Kbtbd3, Kbtbd4, Kbtbd6, Kbtbd7, Kbtbd8, Kcna3, Kcna4, Kcnc1, Kcnip2, Kcnk5, Kcnn4, Kcnq1,
Kcp, Kctd10, Kctd11, Kctd13, Kctd14, Kctd18, Kctd20, Kctd21, Kctd5, Kctd7, Kctd9, Kdelr1, Kdm1a, Kdm1b, Kdm2b, Kdm3a, Kdm3b, Kdm4a, Kdm4b, Kdm4c, Kdm5a, Kdm5b, Kdm5c, Kdm6a, Kdm7a,
Kdm8, Kdr, Kdsr, Keap1, Keg1, Khdc4, Khnyn, Khsrp, Kiaa0100, Kiaa0895, Kif11, Kif13a, Kif13b, Kif15, Kif16b, Kif1c, Kif20a, Kif24, Kif2c, Kif4, Kif9, Kifap3, Kifc1, Kifc2, Kifc5b,
Kin, Kiz, Klb, Klc3, Klf10, Klf11, Klf13, Klf2, Klf3, Klf4, Klf5, Klf7, Klf9, Klhdc1, Klhdc10, Klhdc2, Klhdc3, Klhdc4, Klhdc9, Klhl12, Klhl15, Klhl17, Klhl18, Klhl20, Klhl21,
Klhl24, Klhl28, Klhl35, Klhl36, Klhl42, Klhl8, Klkb1, Kmo, Kmt2a, Kmt2b, Kmt2d, Kmt5a, Kmt5b, Kmt5c, Kng1, Kng2, Knl1, Kntc1, Kpna1, Kpna2, Kpna3, Kpna4, Kpnb1, Kptn, Krabd3,
Krcc1, Kremen1, Kri1, Krit1, Krr1, Krt23, Krt5, Krtap20-23, Krtcap2, Ksr1, Kxd1, Kyat1, L2hgdh, L3mbtl2, L3mbtl3, Lacc1, Lag3, Lair1, Lamp5, Lamtor1, Lamtor2, Lamtor3, Lamtor4, Lancl1, Lap3,
Larp1, Larp1b, Larp4, Larp4b, Lars1, Lars2, Las1l, Lasp1, Lat, Lats2, Lax1, Lbh, Lbp, Lbr, Lbx2, Lclat1, Lcmt1, Lcmt2, Lcorl, Lcp2, Ldah, Ldb1, Ldlrad4, Ldlrap1, Leap2,
Lef1, Lefty1, Lekr1, Lemd2, Lemd3, Leng8, Leo1, Letm1, Letm2, Letmd1, Lfng, Lgals8, Lgalsl, Lgi4, Lgmn, Lgr4, Lhb, Lhfpl7, Lhpp, Lias, Lig1, Lig4, Lima1, Limd2, Lime1,
Limk1, Limk2, Lims1, Lims2, Lin37, Lin52, Lin54, Lin7b, Lin9, Lipa, Lipe, Litaf, Lix1, Llgl1, Llph, Lman2, Lmbr1, Lmbr1l, Lmbrd1, Lmbrd2, Lmf1, Lmf2, Lmln, Lmna, Lmnb1,
Lmnb2, Lmo4, Lnpep, Lonp1, Lonp2, Lonrf1, Lpar3, Lpcat4, Lpin1, Lpin2, Lpl, Lratd2, Lrch1, Lrch3, Lrch4, Lrguk, Lrif1, Lrig1, Lrmda, Lrp1, Lrp11, Lrp6, Lrpprc, Lrr1, Lrrc1,
Lrrc20, Lrrc24, Lrrc27, Lrrc28, Lrrc40, Lrrc41, Lrrc42, Lrrc45, Lrrc51, Lrrc57, Lrrc58, Lrrc59, Lrrc61, Lrrc8a, Lrrc8b, Lrrc8c, Lrrc8d, Lrrcc1, Lrrfip1, Lrrfip2, Lrrn3, Lrsam1, Lrwd1, Lsg1, Lsm10,
Lsm11, Lsm12, Lsm14a, Lsm2, Lsm3, Lsm6, Lsm7, Lsm8, Lsp1, Lss, Lta4h, Ltb, Ltbp2, Ltv1, Luc7l2, Luc7l3, Ly9, Lyar, Lyg2, Lypd2, Lypd8l, Lypla1, Lyrm4, Lyrm7, Lyrm9,
Lysmd3, Lyst, Lyzl4, Lzic, Lztfl1, Lztr1, Lzts2, M6pr, Mab21l3, Macf1, Macir, Maco1, Macrod1, Mad2l1, Mad2l1bp, Madcam1, Madd, Maf, Maf1, Maff, Mafg, Mafk, Magt1, Maip1, Mak16,
Maml1, Maml3, Man1b1, Man2a1, Man2a2, Man2b2, Manbal, Manf, Maob, Map1a, Map1lc3a, Map1lc3b, Map2k1, Map2k2, Map2k4, Map2k5, Map2k6, Map2k7, Map3k10, Map3k11, Map3k14, Map3k2, Map3k3, Map3k5, Map3k6,
Map3k7, Map3k8, Map4, Map4k1, Map4k2, Map4k3, Map4k5, Map6, Map7d3, Map9, Mapda, Mapk1, Mapk1ip1l, Mapk3, Mapk6, Mapk7, Mapk8, Mapk9, Mapkap1, Mapkapk3, Mapkbp1, Mapre2, Marchf1, Marchf11, Marchf2,
Marchf5, Marchf6, Marchf7, Marchf9, Marf1, Mark2, Mars1, Mars2, Maskbp3, Mast1, Mast3, Mast4, Mastl, Mat2b, Matr3, Mau2, Max, Mbd2, Mbd3, Mbd4, Mbd5, Mbd6, Mblac2, Mbnl1, Mbnl2,
Mboat1, Mboat2, Mboat7, Mbp, Mbtd1, Mbtps1, Mbtps2, Mc5r, Mcat, Mccc1, Mccc2, Mcee, Mcl1, Mcm10, Mcm3, Mcm3ap, Mcm4, Mcm6, Mcm7, Mcoln1, Mcoln3, Mcph1, Mcrip2, Mctp2, Mcur1,
Mdc1, Mdm2, Mdm4, Mdp1, Mea1, Meaf6, Med12, Med13, Med13l, Med14, Med17, Med18, Med20, Med24, Med25, Med26, Med27, Med28, Med31, Med4, Med6, Med8, Mef2a, Mef2d, Megf8,
Megf9, Meis1, Men1, Mepce, Mertk, Mesd, Metap1, Metap2, Mettl1, Mettl17, Mettl18, Mettl21a, Mettl22, Mettl23, Mettl25, Mettl25b, Mettl26, Mettl28, Mettl4, Mettl6, Mettl8, Mettl9, Mex3a, Mex3b, Mex3c,
Mfap1a, Mfap1b, Mfap3, Mfap5, Mff, Mfn2, Mfng, Mfsd11, Mfsd12, Mfsd8, Mga, Mgat1, Mgat4a, Mgat4b, Mgat5b, Mgll, Mgme1, Mgmt, Mgp, Mgst1, Mia2, Mia3, Mib1, Mib2, Mical2,
Micu2, Mid1ip1, Mideas, Midn, Mief1, Mief2, Mier1, Miga2, Milr1, Mims1, Mims2, Mindy1, Mink1, Mipol1, Mis12, Mis18a, Mis18bp1, Mitd1, Mitf, Mix23, Mkks, Mkln1, Mknk1, Mknk2, Mkrn1,
Mkrn2, Mlec, Mlf2, Mlh3, Mllt1, Mllt11, Mllt3, Mlst8, Mlxip, Mmaa, Mmab, Mmachc, Mmadhc, Mmgt1, Mmp13, Mmp17, Mmp23, Mmp8, Mms19, Mms22l, Mmut, Mnat1, Mnd1, Mnt, Mob1b,
Mob2, Mob3a, Mob3b, Mob4, Mocos, Mocs1, Mocs2, Mogat1, Mogs, Mok, Mon1a, Mon1b, Mon2, Morc3, Morf4l1, Morf4l2, Morn1, Morn5, Mospd3, Mpc2, Mpdu1, Mpg, Mphosph10, Mphosph6, Mphosph8,
Mphosph9, Mplkip, Mpnd, Mpp2, Mpp7, Mpv17l, Mpz, Mpzl1, Mr1, Mrfap1, Mrgbp, Mri1, Mrm1, Mrnip, Mroh3, Mrpl1, Mrpl12, Mrpl13, Mrpl14, Mrpl15, Mrpl17, Mrpl18, Mrpl19, Mrpl2, Mrpl20,
Mrpl21, Mrpl22, Mrpl24, Mrpl3, Mrpl30, Mrpl32, Mrpl33, Mrpl34, Mrpl35, Mrpl37, Mrpl39, Mrpl4, Mrpl41, Mrpl42, Mrpl44, Mrpl45, Mrpl48, Mrpl49, Mrpl50, Mrpl51, Mrpl52, Mrpl53, Mrpl54, Mrpl55, Mrpl58
